Organism: Mus musculus
Source: miEAA, GO Annotations indirect mature

microRNAs (8):
- mmu-miR-1a-3p
- mmu-miR-24-3p
- mmu-miR-340-5p
- mmu-miR-344d-3p
- mmu-miR-344e-3p
- mmu-miR-3470a
- mmu-miR-34b-5p
- mmu-miR-410-3p

microRNA set: positive regulation of ryanodine-sensitive calcium-release channel activity (GO:0060316)
